Disease: skin melanoma
Species: Caenorhabditis elegans
Database: Alliance of Genome Resources disease annotations
Description: A skin cancer that has material basis in melanocytes.
Identifier: DOID:8923
Synonyms: cutaneous malignant melanoma; cutaneous melanoma; hereditary dysplastic nevus syndrome; malignant melanoma of skin
Parent terms: is a melanoma; is a skin cancer
Child terms with annotated genes: familial melanoma (5)
Evidence codes: IEA electronic annotation

Associated genes (22):
- chaf-2 (CAF1B/HIR1 beta-propeller domain-containing protein): marker via orthology, IEA based on CHAF1B (Hsa)
- daf-12 (Nuclear hormone receptor HR3;Nuclear hormone receptor family member daf-12): implicated via orthology, IEA based on VDR (Hsa)
- ddr-2 (Discoidin domain-containing receptor tyrosine kinase B): implicated via orthology, IEA based on DDR1 (Hsa) | marker via orthology, IEA based on DDR1 (Hsa)
- elp-1 (Echinoderm microtubule-associated protein-like elp-1;HELP domain-containing protein): implicated via orthology, IEA based on EML1 (Hsa)
- fcd-2 (FANCD2): marker via orthology, IEA based on FANCD2 (Hsa)
- gst-10 (Glutathione S-transferase P 10;glutathione transferase): implicated via orthology, IEA based on GSTM1 (Hsa)
- gst-23 (Glutathione S-transferase): implicated via orthology, IEA based on GSTM1 (Hsa)
- hif-1 (Hypoxia-inducible factor 1;PAS domain-containing protein): marker via orthology, IEA based on HIF1A (Hsa)
- K03B8.6 (uncharacterized protein): marker via orthology, IEA based on MMP9 (Hsa) | implicated via orthology, IEA based on MMP9 (Hsa)
- mgl-2 (G-protein coupled receptors family 3 profile domain-containing protein): implicated via orthology, IEA based on Grm1 (Mmu)
- nhr-48 (Nuclear hormone receptor family member nhr-48;Nuclear receptor domain-containing protein): implicated via orthology, IEA based on VDR (Hsa)
- rga-8 (Rho-GAP domain-containing protein): implicated via orthology, IEA based on ARHGAP44 (Hsa)
- srp-2 (Serpin domain-containing protein): marker via orthology, IEA based on AGT (Hsa)
- srp-6 (Serpin domain-containing protein): marker via orthology, IEA based on AGT (Hsa)
- srp-7 (Serpin domain-containing protein): marker via orthology, IEA based on AGT (Hsa)
- srp-8 (Serpin domain-containing protein): marker via orthology, IEA based on AGT (Hsa)
- sta-1 (Signal transducer and activator of transcription 1): marker via orthology, IEA based on STAT3 (Hsa)
- tyr-1 (Putative tyrosinase-like protein tyr-1): implicated via orthology, IEA based on TYR (Hsa)
- tyr-2 (ShKT domain-containing protein): implicated via orthology, IEA based on TYR (Hsa)
- tyr-3 (Putative tyrosinase-like protein tyr-3): implicated via orthology, IEA based on TYR (Hsa)
- tyr-5 (Tyrosinase copper-binding domain-containing protein): implicated via orthology, IEA based on TYR (Hsa)
- zmp-5 (Peptidase metallopeptidase domain-containing protein): implicated via orthology, IEA based on MMP1 (Hsa) | marker via orthology, IEA based on MMP2 (Hsa)

Further genes annotated to more specific terms (5):
cdk-4, lin-45, hlh-30, par-4, trt-1
